# UACC257_SKIN

Organism: Homo sapiens
Source: Harmonizome dataset CCLE Cell Line Proteomics
Set type: cell line
Association: gene-cell line associations by differential expression of genes across cell lines
Measurement: protein expression by mass spectrometry

Melanoma cell line (Cancer Cell Line Encyclopedia)

Genes (329):
MED27, OPA3, SERBP1, TUT4, HMMR, WDR6, ODF1, YIPF4, ANKRD26, COPS7B, BCAS3, LANCL2, ZNF22, IBTK, NFKB1, EP400P1, OPHN1, RFX2, LDAF1, SYNPO, EMSY, ACP6, DNAJB6, PHLDA3, KDELR3,
CAVIN1, FAM185A, BCL7A, RAB3IP, CRYM, ATG7, MTSS1, OCIAD2, NOTCH3, ZNF668, WDR70, PCBD1, EXOG, LPP, SETX, NDUFV3, MAP3K4, RNF123, ERICH1, RUVBL2, COX7A2L, PTPN14, ANKRD11, NAB1, KIAA0930,
KRT5, PSMB9, TMPPE, CSN2, TSLIG1, CDC37L1, UQCRC2, GPCPD1, ESRP1, SMDT1, RPS16, RANBP6, AHDC1, PUM1, COX6A1, CCS, EMP3, SEMA3B, G3BP1, CHCHD3, NXF1, CETN3, PALMD, MYO18A, SOX2,
EPS8L2, CEL, MRTFB, SCN11A, BBX, AP3D1, PARP4, USP51, TASOR2, GRAMD1A, IFIT3, FLNB, TES, RPE, ANKFY1, LRRC42, TMEM238, OTUD5, PRKAG1, CREG1, APC, RLIG1, ETFA, MUC13, ENG,
ZNF845, ESRP2, MAP4K4, C19orf33, PDS5B, TAF12, PPA2, SLC12A5, CYB5R1, DHX34, SNRPF, LIN9, JAGN1, ZNF787, PRMT3, GRHL2, SLC1A3, CDK5RAP2, MTG1, ZNF608, SIRT1, RPS6KA4, FER1L4, OPA1, FCGRT,
MAP2K7, DHRS2, SEPTIN5, DHRS11, GALNT5, FAM168A, PPP3CB, CAND2, PPP1R13B, CYP2S1, DTWD1, HNRNPK, ZNF592, CCNB1, GMEB2, YKT6, MTMR2, UBE2R2, PCGF6, BRWD1, NUDT16, PLGRKT, MCMBP, ARHGEF1, CELF1,
NUP107, MISO1, FSAF1, RPL5, SPECC1, NSDHL, ATP5PD, USP19, POLE, DHRS13, SAMSN1, NUP98, HSPA1A, CCDC8, GNAQ, RANBP9, APRT, FHL1, COX6B1, RPL13, DDX46, DCUN1D2, UBE2Q1, ZC3HC1, ELP5,
ZFHX3, ARID2, PBLD, CKAP2L, SGF29, SDHAF2, DDX3Y, MCUB, MBNL1, GBP1, TXLNG, JADE1, ZFTRAF1, ELF3, DLG2, FOSL1, HECA, SMC3, RSPRY1, ZFC3H1, PRPF6, NDUFAF6, TMEM126B, WDR24, CCM2,
UTP20, WASHC2C, RCOR1, ACTR6, R3HDM1, KANSL1, MORF4L2, COPB2, BORCS6, CEP250, FLRT3, SNRNP48, FGFRL1, MEPCE, IRF9, ELOF1, JUND, SSBP1, HELZ, ZDHHC3, INCENP, TANGO2, EIF4A2, PKNOX1, FECH,
DARS1, CRTC2, SLAIN2, RPLP2, RBBP8, ING4, STK11IP, DDOST, ALG13, CHKB, VWA1, DNAJC13, PRDM15, NDUFA10, SF3A2, ITGB1, ENO3, RBMXL1, ZNF217, TIAL1, MED10, GFER, TRPC4, LSR, MED7,
INSR, MIDEAS, SRSF3, APOB, VIPAS39, PPAN, GAPDHS, PSMA6, GPI, RAD50, THOP1, CTR9, PPHLN1, HERC1, SESTD1, PRUNE2, KRT15, SSRP1, TASOR, PLRG1, ATP2A3, IVNS1ABP, XRN2, SFXN1, RAB11FIP1,
IFT56, CCDC82, SPIN1, NAA40, CNGB1, PDLIM4, CASC3, PLEKHF2, LLGL2, PSMD7, ARHGAP21, MYO1C, RNF17, STAM2, NPTN, RBM47, PUF60, PATJ, PSMD2, RHBDD1, SORBS1, PA2G4, PPP1R37, SPRY2, TAGLN2,
ETF1, FZR1, CPNE7, CCDC9B, MRPS21, GMEB1, POP4, ZW10, MYH9, TPR, CNPY3, SAR1A, CNOT4, MOCS2, HABP4, RPS28, PIAS1, DDX60, TMEM94, MPST, MBOAT2, NOVA1, YIPF3, ATP6V1H, KDM5D,
UNC93B1, MPI, RNASET2, KIF13B

Link: https://depmap.org/portal/cell_line/UACC257_SKIN
